Compound: Kinome_3028
Species: Homo sapiens
Database: DSigDB
Evidence: kinase inhibitor profiling, Roche panel

Targets (2):
- MAPK8 (mitogen-activated protein kinase 8): Ki 3.98107 nM
- MAPK9 (mitogen-activated protein kinase 9): Ki 10.0 nM
